# regulation of phagocytosis, engulfment

Organism: Homo sapiens
Source: Harmonizome dataset GO Biological Process Annotations 2025
Set type: biological process
Association: gene-biological process associations from curated gene annotations
Measurement: association by literature curation

Any process that modulates the frequency, rate or extent of the internalization of bacteria, immune complexes and other particulate matter or of an apoptotic cell by phagocytosis. (Gene Ontology, GO_0060099)

Genes (11):
- F2RL1 (F2R like trypsin receptor 1)
- TREM2 (triggering receptor expressed on myeloid cells 2)
- RAB31 (RAB31, member RAS oncogene family)
- STAP1 (signal transducing adaptor family member 1)
- C3 (complement C3)
- ALOX15 (arachidonate 15-lipoxygenase)
- NCKAP1L (NCK associated protein 1 like)
- APPL2 (adaptor protein, phosphotyrosine interacting with PH domain and leucine zipper 2)
- ANO6 (anoctamin 6)
- PLCG2 (phospholipase C gamma 2)
- CD300A (CD300a molecule)

Link: http://amigo.geneontology.org/amigo/term/GO:0060099
